Organism: Homo sapiens
Source: Harmonizome dataset GeneRIF Biological Term Annotations
Set type: biological term
Association: gene-biological term associations from literature-supported statements describing functions of genes
Measurement: association by literature curation

Genes (11):
- TNFSF10 (TNF superfamily member 10)
- VEGFA (vascular endothelial growth factor A)
- FGF10 (fibroblast growth factor 10)
- GSTT1 (glutathione S-transferase theta 1)
- EPHX1 (epoxide hydrolase 1)
- CADM1 (cell adhesion molecule 1)
- TLR4 (toll like receptor 4)
- HMOX1 (heme oxygenase 1)
- PDGFRB (platelet derived growth factor receptor beta)
- ELN (elastin)
- SFTPA1 (surfactant protein A1)

Set: emphysematous
